Disease: autosomal dominant nonsyndromic deafness 4A
Species: Homo sapiens
Database: Alliance of Genome Resources disease annotations
Description: An autosomal dominant nonsyndromic deafness that is characterized by postlingual onset with flat or gently sloping hearing audioprofiles and has material basis in mutation in the MYH14 gene on chromosome 19q13.33.
Identifier: DOID:0110573
Synonyms: autosomal dominant deafness 4A; AUTOSOMAL DOMINANT NONSYNDROMIC HEARING LOSS 4A; DFNA4A
Parent terms: is a autosomal dominant nonsyndromic deafness
Evidence codes: IAGP association of genotype and phenotype; IEA electronic annotation

Associated genes (2):
- CEACAM16 (CEA cell adhesion molecule 16, tectorial membrane component): implicated via orthology, IEA based on Ceacam16 (Mmu)
- MYH14 (myosin heavy chain 14): implicated, IAGP
